Organism: Homo sapiens
Source: xCell

Signature 1 from BLUEPRINT (8):
CCL13 CCL17 ALOX15 CD209 ALDH1A2 CD1A CD1B CD1E

Signature 2 from BLUEPRINT (9):
- ALDH1A2 (aldehyde dehydrogenase 1 family member A2)
- ALOX15 (arachidonate 15-lipoxygenase)
- CCL13 (C-C motif chemokine ligand 13)
- CCL17 (C-C motif chemokine ligand 17)
- CD1A (CD1a molecule)
- CD1B (CD1b molecule)
- CD1E (CD1e molecule)
- CD209 (CD209 molecule)
- HLA-DQA1 (major histocompatibility complex, class II, DQ alpha 1)

Signature 3 from BLUEPRINT (8):
ALOX15, CCL13, CCL17, CD1A, CD1B, CD1E, CD209, FPR3

Signature 1 from FANTOM (14):
CLEC10A, TFEC, TREM2, SLAMF8, FPR3, CD1B, C1QB, CCL22, C1QA, CCL13, CD9, CD1E, CCL17, CD1A

Signature 2 from FANTOM (63):
ACHE, ALOX15B, ARL8B, BCL2L11, BCL2L13, CAMK1G, CCDC81, CCL13, CCL17, CCL18, CCL22, CCL23, CCR7, CD1A, CD1B, CD1E, CD80, CD86, CEP350, CUL1, DPYS, ETV3, FBXL4, GRIN1, GRSF1,
HCRTR2, HPS5, IL12B, IL21R, IRF4, KCNC3, KCNN1, LORICRIN, MAP3K13, MAP3K6, MCF2, MPHOSPH6, NECAP2, NFKB1, NXPH3, PLD2, PRRG2, PTGES2, PTGIR, RAB8A, RNF2, SAMSN1, SIGLEC1, SLAMF1, SLC30A4,
SLCO5A1, SNX11, SPINT2, SUZ12, TBC1D13, TDRD7, TMEM131, TMSB10, TNFRSF4, TRAF1, TXN, UBE2Z, VAV2

Signature 3 from FANTOM (21):
FPR3 CD209 CD1B CLEC10A SLAMF8 F13A1 TREM2 CD1A C1QB CCL22 CCL13 ALCAM CD1E SPINT2 TACSTD2 CD1C CCL17 MS4A6A FCER2 C1QA STAB1

Signature 1 from HPCA (11):
- ALOX15 (arachidonate 15-lipoxygenase)
- CCL13 (C-C motif chemokine ligand 13)
- CCL17 (C-C motif chemokine ligand 17)
- CCL18 (C-C motif chemokine ligand 18)
- CCL19 (C-C motif chemokine ligand 19)
- CCL22 (C-C motif chemokine ligand 22)
- CD1B (CD1b molecule)
- CD1E (CD1e molecule)
- CD209 (CD209 molecule)
- CD80 (CD80 molecule)
- SLCO5A1 (solute carrier organic anion transporter family member 5A1)

Signature 2 from HPCA (11):
- ALOX15 (arachidonate 15-lipoxygenase)
- CCL13 (C-C motif chemokine ligand 13)
- CCL17 (C-C motif chemokine ligand 17)
- CCL18 (C-C motif chemokine ligand 18)
- CCL19 (C-C motif chemokine ligand 19)
- CCL22 (C-C motif chemokine ligand 22)
- CD1B (CD1b molecule)
- CD1E (CD1e molecule)
- CD209 (CD209 molecule)
- CD80 (CD80 molecule)
- SLCO5A1 (solute carrier organic anion transporter family member 5A1)

Signature 3 from HPCA (8):
ALOX15, CCL13, CCL17, CCL18, CCL19, CD1B, CD1E, SLCO5A1

Signature 1 from IRIS (8):
FCER2, CD86, ALDH1A2, CCL17, RRP1B, CD1B, KCNK13, CD1E

Signature 2 from IRIS (31):
- ALDH1A2 (aldehyde dehydrogenase 1 family member A2)
- ALOX15 (arachidonate 15-lipoxygenase)
- C1QB (complement C1q B chain)
- CCL13 (C-C motif chemokine ligand 13)
- CCL17 (C-C motif chemokine ligand 17)
- CCL18 (C-C motif chemokine ligand 18)
- CCL22 (C-C motif chemokine ligand 22)
- CCL23 (C-C motif chemokine ligand 23)
- CCL24 (C-C motif chemokine ligand 24)
- CCL8 (C-C motif chemokine ligand 8)
- CD1A (CD1a molecule)
- CD1B (CD1b molecule)
- CD1E (CD1e molecule)
- CD209 (CD209 molecule)
- CD80 (CD80 molecule)
- CD86 (CD86 molecule)
- CLEC10A (C-type lectin domain containing 10A)
- DNASE1L3 (deoxyribonuclease 1L3)
- F13A1 (coagulation factor XIII A chain)
- FCER2 (Fc epsilon receptor II)
- FGL2 (fibrinogen like 2)
- FPR3 (formyl peptide receptor 3)
- GUCA1A (guanylate cyclase activator 1A)
- HK3 (hexokinase 3)
- HLA-DQA1 (major histocompatibility complex, class II, DQ alpha 1)
- HS3ST2 (heparan sulfate-glucosamine 3-sulfotransferase 2)
- KCNK13 (potassium two pore domain channel subfamily K member 13)
- MS4A4A (membrane spanning 4-domains A4A)
- MS4A6A (membrane spanning 4-domains A6A)
- NAGPA (N-acetylglucosamine-1-phosphodiester alpha-N-acetylglucosaminidase)
- SPINT2 (serine peptidase inhibitor, Kunitz type 2)

Signature 3 from IRIS (17):
- ALDH1A2 (aldehyde dehydrogenase 1 family member A2)
- ALOX15 (arachidonate 15-lipoxygenase)
- C1QB (complement C1q B chain)
- CCL13 (C-C motif chemokine ligand 13)
- CCL17 (C-C motif chemokine ligand 17)
- CCL18 (C-C motif chemokine ligand 18)
- CCL22 (C-C motif chemokine ligand 22)
- CCL23 (C-C motif chemokine ligand 23)
- CD1A (CD1a molecule)
- CD1B (CD1b molecule)
- CD1E (CD1e molecule)
- CD209 (CD209 molecule)
- CD86 (CD86 molecule)
- CLEC10A (C-type lectin domain containing 10A)
- FPR3 (formyl peptide receptor 3)
- HLA-DQA1 (major histocompatibility complex, class II, DQ alpha 1)
- HS3ST2 (heparan sulfate-glucosamine 3-sulfotransferase 2)

Cell type: DC
